# mitotic spindle midzone assembly

Organism: Aspergillus nidulans FGSC A4
Source: Gene Ontology annotations
Aspect: biological process
Evidence codes: IBA biological aspect of ancestor; IEA electronic annotation

The cell cycle process in which the aggregation, arrangement and bonding together of a set of components forms the spindle midzone.

Genes annotated directly (3):
- ANIA_02128 (putative microtubule associated protein (Ase1)): involved in, IBA
- klpA: involved in, IEA
- mipA: involved in, IEA

Identifier: GO:0051256
Synonyms: mitotic spindle midzone biogenesis; mitotic spindle midzone biosynthesis; mitotic spindle midzone formation; spindle midzone assembly involved in mitosis; spindle midzone biogenesis involved in mitosis; spindle midzone formation involved in mitosis
Parent terms: is a spindle midzone assembly; is a mitotic cell cycle process; part of mitotic spindle elongation; part of mitotic spindle assembly
